Organism: Homo sapiens
Source: Harmonizome dataset PFOCR Pathway Figure Associations 2024
Set type: pathway
Association: protein-pathway associations extracted from figures in published literature
Measurement: association by literature curation

Genes (7):
CXCR3, MMP2, S100A4, CCR4, PLEKHA5, PLG, MMP9

Gene set: PMC10137309__F2
Extravasation steps in melanoma brain metastasis (Pathway Figure Optical Character Recognition, )
Study: PMC10137309
Link: https://pfocr.wikipathways.org/figures/PMC10137309__F2.html
